Organism: Homo sapiens
Source: Harmonizome dataset Pathway Commons Protein-Protein Interactions
Set type: interacting protein
Association: protein-protein associations from low-throughput or high-throughput protein-protein interaction data
Measurement: association by data aggregation

Genes (802):
RPL36AL, KARS1, TAF2, RFC1, BICRA, TCOF1, HSP90AB1, LSM3, DDX54, SARS2, NSUN2, ZNF106, SF3B1, RPL21, RBMX, HDLBP, DIMT1, RPS14, PA2G4, TRA2B, NRDC, MYO1B, SIPA1L3, RARS1, ABCA1,
HNRNPR, NFATC2IP, HKDC1, FXR1, RPS9, PABPC1, SART3, ADAMTS20, SCP2, LUC7L2, PSMD2, MSH2, XRCC5, YAF2, EPC1, HSPA1B, RPL18A, GTF2E2, LYZ, ZFHX3, IK, TRMT61A, RSL1D1, NOP2, PDPK1,
CAPZB, MRPS9, MCF2L2, RPS17, HNRNPL, ILF2, CLEC11A, EIF4G3, QARS, IGF2BP2, FASTKD1, LSM1, USP10, AGO1, CTBP1, XRCC6, CLTC, GFPT1, RPS3, ARID4B, ITGAL, IL16, H1-4, ST6GALNAC6, HSPA9,
HNRNPLL, MCTP2, MYL6, PRRC2A, RPL29, SRSF5, PARP1, DDX18, PBXIP1, FEN1, ATP5F1C, SRPK1, RBM27, SART1, EIF4B, PSPC1, EMG1, GNL2, CDC5L, DENND6B, TENM2, TPH1, KCNG3, PREX2, TF,
IGF2BP3, RPL11, MYO1C, ETV6, MATR3, PFDN2, ETV3, ARID5B, TRIP12, LIG3, LDHA, ALYREF, HOXB5, AUH, PLK1, PSIP1, SFPQ, DHX30, RRM1, TRIM25, LSM14A, NELFB, HSPD1, TRABD2A, UBB,
MAGEB10, ABCA9, DBN1, PHB2, IGF2BP1, PRR11, RBM12, EWSR1, GEMIN5, MICU1, SETX, DDX6, TRMT6, DDX24, LARP4, RPL17, RPS24, DPY30, DDX27, CUL3, COPA, MIDEAS, SMYD4, NPM1, GNB1,
RPL36A, ZNF740, ERBIN, HDAC2, DDX51, UQCRFS1, RPL23, YBX3, SCYL2, PDHA2, TSLIG2, HNRNPA0, UPF1, RBBP4, SHOC2, DNAJB12, RPS26, GTF2I, EXOSC1, CAVIN3, LSM6, HEXIM1, RPS20, NUCLEOLIN, RBM15,
HK1, HIRA, KIAA0319, PKM, TOP2B, SH3RF1, HNRNPH3, CKAP4, USP48, PTBP1, EPB41L2, NCOR2, ATIC, H2AZ1, GSN, NAIP, UTP3, DYNC1LI1, THRAP3, PDS5B, FZR1, MYO6, MTRF1, IL1B, RBFA,
POLD1, NAT10, ATP5F1B, ATAD3B, HDAC1, SBNO2, EPB41L5, PSMA3, DYNLRB1, YBX1, G3BP2, SNRPD1, SEC11C, LRPPRC, C19orf53, SUGP1, DECR1, SRSF7, BYSL, SUMO1, LBX2, DRG1, SQOR, TRPM1, MAP1A,
TSLIG3A, RFC4, A1CF, DNAJC9, PGAM5, TXN, DIS3, MSH6, BUB1, POLRMT, CHAF1B, SNRPD3, USP39, KLF10, ACTR3, KANK2, WDFY3, SLIRP, HNRNPD, SF3B3, DNAH2, SMTN, HNRNPUL1, RRP1B, SNRPD2,
MAP3K5, NOP56, GNB4, SRP14, SRRM1, GRK5, HSPB1, RPS11, EIF4G1, TFAM, ACTN1, EML4, SPATS2L, GSK3B, RPL35, TIA1, RPL15, SERPINH1, TRRAP, SND1, CCM2L, POLR1C, RPP30, PHF20, PHB1,
HNRNPA1L2, DHX15, PCBP1, TUBB6, G3BP1, FERMT3, PRG4, ZNF354B, LRP1B, FN1, ELAVL1, SGPL1, HNRNPU, AGK, POLR1A, PHF6, SNRPB2, CPSF6, SMARCC1, RPN2, NDUFA7, EHHADH, IMMT, GNL3, EIF3A,
DDX5, RAG1, TNPO1, LCN12, NAV3, DAZAP1, H1-1, RPS13, BAHCC1, MAP7D1, U2AF1, RPS16, BUD23, ZBTB40, RUVBL1, SGO2, RBM19, RPS21, STRAP, COBLL1, PITX2, ZNF787, RPL4, POLR2E, ZNF586,
RPL7, ANLN, CALD1, TFPI, CEP55, H3-3A, CDC26, NOA1, ATP9A, LGALS7B, INTS1, WIPF1, PSMC1, MAGI1, FZD10, DDX1, TMEM214, POP4, PALD1, TNS2, TOP1, RPS4X, RPS5, EFTUD2, MYC,
SAMD9L, EP400, RPL26, PRPF31, SNRNP200, CENPV, RPL8, MTDH, USP36, RPL31, UBC, RAD50, OTUD4, ATM, GPR158, PUS7, GOLGA2, FMR1, SRSF3, JUP, XRN2, EBNA1BP2, HNRNPDL, TOP2A, GTPBP4,
PCBP2, RBFOX2, FASTKD2, PADI2, SRP9, LSM7, PES1, LUC7L, TDG, UBTF, MYO1D, RPL6, SMARCA5, EIF3F, UNC45A, SUPT16H, RPS25, WDR36, LUC7L3, SRRM2, POP1, GTF3C4, NDUFA2, RBM10, RPN1,
HEXIM2, LOX, NXF1, USP7, KIF12, UBA52, TMPRSS11A, DHX58, TRIM28, PRPF19, RPSA, RPL13A, RPS8, QPCTL, ACACB, FTSJ3, ARSB, MYO18A, SNRPA1, RRP12, CYBA, SF3A3, KMT2A, HSD17B4, FRMPD4,
POLR2H, GNB2, CPSF7, MFHAS1, RPS23, MUC3A, CPSF1, ACTR2, EPRS1, ZNF703, MRPL23, KIF20B, SF3B4, FAM117B, DIP2B, DDX3Y, MAX, TMEM131L, PUF60, SARNP, NOB1, JUN, RPL19, TUFM, HCFC2,
LYAR, UBAP2L, CDV3, CHD4, FUBP1, ELFN1, PRKAR1B, EEF1A1, HNRNPAB, CFAP91, MRPL14, ADNP, POLR3A, RBBP7, SPTBN1, WDR18, AIMP2, DLX4, PPP1CA, DHX9, FANCM, ACACA, AKAP8, CPSF2, EIF2S3,
SNX19, LRRC59, ABRA, RUVBL2, IQGAP1, BRD10, HSPA5, MUC5AC, HSPA8, RNMT, AGPAT1, SPATA31H1, NAA38, PLA2G4A, LGALS1, RPL7A, XYLT1, ARG1, HNRNPC, RPL38, MRPS21, RBM28, RECQL, SREK1, ZNF326,
RPLP0, HNRNPF, SNRPF, RIMS2, CAPRIN1, ATAD3A, ESR1, GTF2B, ZZEF1, DDX17, DEK, CNOT4, SRSF1, SOD2, MAP4, SHANK2, OBSCN, ZC3H7B, RBM39, GABRR1, MIB1, MOGS, SPTAN1, FLNB, RPL36,
RPS7, PABPC3, SLC25A5, ACLY, ADD3, POLR2G, PECR, PLOD2, NPLOC4, PEG10, GAR1, ATP5PO, HNRNPA3, HMGB3, HACD3, MARCKSL1, DDX47, EIF4H, MRGBP, MATN4, PRP4K, NOLC1, CETN2, SRRT, SLC25A3,
BRI3BP, CLSTN1, MRPL40, RPS12, FXR2, RNF2, RPS10, SUZ12, PPP2R3B, POP5, PABPN1, RPL10, RPS18, DPM1, RPS27L, RFX7, CEP170, DACT1, TPP1, DUS3L, LAD1, MARS1, TCP1, MAST4, TRAP1,
NUP98, INSM1, MYH14, NMT1, KHDRBS1, GUF1, HADHB, TRAK1, KPNB1, PLEKHH1, SDAD1, KRR1, LARP1, AIFM1, RPL26L1, PDF, MTREX, LUZP2, UBD, CSDE1, MED12L, LIMS1, FUS, MRTFA, DDX21,
SRSF6, RPL28, RPL10A, SMC6, HMGB1, LACTB, HNRNPM, PPA2, FAF2, SHE, SLC25A10, GTF3C1, MKI67, C4A, EIF2S2, CFL1, ILF3, NUP153, MRPL53, H2AC4, SUCLG2, STAU1, RALGAPA1, MYBBP1A, TNFRSF18,
EIF2S1, RTRAF, EXOSC6, SRSF11, BCLAF1, XKRX, BRWD1, RPS27, CROCC, FLG2, SDF4, ZRANB2, TNR, ASPH, MOV10, PRKDC, DDX39A, SYNCRIP, DUSP15, FOSL2, MARCKS, CACNA1G, LUZP1, DIRAS2, CDK5RAP2,
ZC3H18, HNRNPA2B1, MYH9, ASF1A, SMU1, SRSF2, ABCB1, H2BC14, BPTF, FBL, RPRD2, TUBB, TFRC, PML, MPHOSPH10, AIFM2, RPL5, CALCOCO2, HNRNPA1, MCF2L, PAK1IP1, CTR9, RPL3, ERI1, ERP44,
MCM3, NPC1L1, NUDT21, NPTX2, LSM2, YTHDF2, ZNF541, NPR1, SDHA, TAF15, SERBP1, AP4B1, RPS4Y2, TEX2, RPS3A, AP2M1, TUBA4A, API5, SACS, TSLIG3B, DNAJB11, CBFB, EIF4A3, NUMA1, RPL23A,
GEMIN2, MCM5, KHSRP, TRMT112, FLNA, RPS19, KALRN, CNOT11, SSB, MAP3K7, PDLIM4, ZBTB18, ARFGAP1, GEMIN4, RUNX2, LSM14B, PGD, NOMO2, ACTB, GLYR1, RPL14, CTNND1, DTYMK, RPL24, H4C6,
HOXA10, CHCHD1, RAB11FIP5, RTCB, RPL13, DICER1, PPIP5K2, SRPK2, DDX50, RBM42, DHX36, NOP9, HNRNPK, OPHN1, AJAP1, SMURF1, H1-0, ATP6V1D, CYP2U1, DENND3, RPL18, ALKBH7, SYNE1, MCM4, HNRNPH1,
CDC42EP1, EIF4A1, DARS1, SUPT5H, NONO, NCOR1, TEX10, CSF1, ZC3H15, RBM14, NOP58, ALPK3, RPS6, HMGB2, DKC1, RPS29, RPL37A, DBR1, RUNX1, EXOSC4, AHNAK2, ZC3H4, DDX3X, DDX42, CSMD2,
MAP3K1, TUBB3, UBA1, RPL12, DNAH8, RPS15A, PEG3, SUCLG1, COPS5, AHNAK, AIMP1, PELP1, NFIL3, RPL27A, ADD1, POLG, RPS2, ACTC1, USP44, FRMD6, SUB1, LAS1L, RPS28, U2AF2, RPL22,
FOXC2, CNTN5

Gene set: TBL2
transducin (beta)-like 2. This gene encodes a member of the beta-transducin protein family. Most proteins of the beta-transducin family are involved in regulatory functions. This protein is possibly involved in some intracellular signaling pathway. This gene is deleted in Williams-Beuren syndrome, a developmental disorder caused by deletion of multiple genes at 7q11.23. [provided by RefSeq, Jul 2008] (NCBI Entrez Gene Database, 26608)
Link: http://www.ncbi.nlm.nih.gov/gene/26608
